Relations of Homo sapiens MIR9-2 in curated interaction databases, through Pathway Commons

MIR9-2 interacts with ADARB1 (BioGRID) [PMID 28431233]; APOBEC3B (BioGRID) [PMID 28431233]; ATF1 (BioGRID) [PMID 28431233]; C1QBP (BioGRID) [PMID 28431233]; CELF1 (BioGRID) [PMID 28431233]; CELF2 (BioGRID) [PMID 28431233]; CPSF7 (BioGRID) [PMID 28431233]; CRTAP (BioGRID) [PMID 28431233]; DARS1 (BioGRID) [PMID 28431233]; DDX1 (BioGRID) [PMID 28431233]; DDX21 (BioGRID) [PMID 28431233]; DDX3X (BioGRID) [PMID 28431233]; DHX36 (BioGRID) [PMID 28431233]; EIF2AK2 (BioGRID) [PMID 28431233]; EPRS1 (BioGRID) [PMID 28431233]; ERAL1 (BioGRID) [PMID 28431233]; FAM98A (BioGRID) [PMID 28431233]; FUS (BioGRID) [PMID 28431233]; GRSF1 (BioGRID) [PMID 28431233]; HNRNPA0 (BioGRID) [PMID 28431233]; HNRNPA1 (BioGRID) [PMID 28431233]; HNRNPA2B1 (BioGRID) [PMID 28431233]; HNRNPA3 (BioGRID) [PMID 28431233]; HNRNPF (BioGRID) [PMID 28431233]; HNRNPH1 (BioGRID) [PMID 28431233].
MIR9-2 interacts with HNRNPH2 (BioGRID) [PMID 28431233]; HNRNPH3 (BioGRID) [PMID 28431233]; HNRNPK (BioGRID) [PMID 28431233]; HNRNPL (BioGRID) [PMID 28431233]; HNRNPM (BioGRID) [PMID 28431233]; HNRNPR (BioGRID) [PMID 28431233]; IGF2BP1 (BioGRID) [PMID 28431233]; IGF2BP2 (BioGRID) [PMID 28431233]; IGF2BP3 (BioGRID) [PMID 28431233]; KNOP1 (BioGRID) [PMID 28431233]; LARP7 (BioGRID) [PMID 28431233]; LIN28A (BioGRID) [PMID 28431233]; LIN28B (BioGRID) [PMID 28431233]; LRPPRC (BioGRID) [PMID 28431233]; MARS1 (BioGRID) [PMID 28431233]; MATR3 (BioGRID) [PMID 28431233]; MSI2 (BioGRID) [PMID 28431233]; MYEF2 (BioGRID) [PMID 28431233]; NONO (BioGRID) [PMID 28431233]; NUDT21 (BioGRID) [PMID 28431233]; PDCD11 (BioGRID) [PMID 28431233]; PLOD1 (BioGRID) [PMID 28431233]; PRMT1 (BioGRID) [PMID 28431233]; PTBP1 (BioGRID) [PMID 28431233]; PURA (BioGRID) [PMID 28431233].
MIR9-2 interacts with PURB (BioGRID) [PMID 28431233]; QARS1 (BioGRID) [PMID 28431233]; RARS1 (BioGRID) [PMID 28431233]; RBFOX2 (BioGRID) [PMID 28431233]; RBM14 (BioGRID) [PMID 28431233]; RBM14-RBM4 (BioGRID) [PMID 28431233]; RBM4 (BioGRID) [PMID 28431233]; RBM4B (BioGRID) [PMID 28431233]; RBMS2 (BioGRID) [PMID 28431233]; RTCA (BioGRID) [PMID 28431233]; RTCB (BioGRID) [PMID 28431233]; SF3B1 (BioGRID) [PMID 28431233]; SF3B2 (BioGRID) [PMID 28431233]; SF3B3 (BioGRID) [PMID 28431233]; SFPQ (BioGRID) [PMID 28431233]; SYNCRIP (BioGRID) [PMID 28431233]; TAF15 (BioGRID) [PMID 28431233]; TENT2 (BioGRID) [PMID 28431233]; TIAL1 (BioGRID) [PMID 28431233]; TRA2A (BioGRID) [PMID 28431233]; TRA2B (BioGRID) [PMID 28431233]; UTP20 (BioGRID) [PMID 28431233]; YBX1 (BioGRID) [PMID 28431233]; YBX3 (BioGRID) [PMID 28431233]; ZC3H11A (BioGRID) [PMID 28431233].
MIR9-2 interacts with ZFR (BioGRID) [PMID 28431233]; ZNF346 (BioGRID) [PMID 28431233]; ZNF385A (BioGRID) [PMID 28431233].